Gene set: PMC9175532-41598 2022 13585 MOESM2 ESM.docx-1-RREB1 RREB1
Species: Homo sapiens
Database: Enrichr library Rummagene transcription factors
Study: PMC9175532
Set type: gene sets mined from supplementary tables of open-access papers
Resource: https://rummagene.com/

Genes (37):
RSAD2 RSF1 RUNX2 SAMD4A SAMHD1 SDC4 SECTM1 SELE SEMA7A SH2B3 SIK1 SKIL SLC5A5 SMAD3 SMAD7 SMURF1 SNAI1 SOCS1 SOCS2 SOCS3 SOD2 SOX9 SP100 SPRY2 STAT1
STAT2 STAT5A TANK TCF7L2 TET2 TET3 THBD TICAM1 TLR3 TMEM106A TNF TNFAIP3
